Organism: Mus musculus
Source: MSigDB 2026.2.Mm, GO biological process

Members (11):
Crh, Crhr2, Foxl2, Oprm1, Tacr3, Smad4, Oprk1, Gm28040, Tacr2, Lep, Ucn2

Gene set: GOBP_REGULATION_OF_LUTEINIZING_HORMONE_SECRETION
regulation of luteinizing hormone secretion
Exact source: GO:0033684
